Organism: Mus musculus
Source: miEAA, GO Annotations indirect mature

microRNAs (11):
mmu-miR-15a-5p mmu-miR-188-5p mmu-miR-3072-3p mmu-miR-343 mmu-miR-3473d mmu-miR-370-3p mmu-miR-384-3p mmu-miR-666-3p mmu-miR-674-5p mmu-miR-712-5p mmu-miR-99b-5p

microRNA set: negative regulation of muscle atrophy (GO:0014736)
